# FOXN3 (forkhead box N3)

Organism: Homo sapiens
Source: ChEA3 tissue library, upper GI
Content: genes co-expressed with the factor in samples of this tissue

Co-expressed genes (300):
LMOD1, SYNM, ILK, MYL9, PDZK1, SASH3, KRT18P60, RP11-23J9.7, RP11-1280N14.3, SIGLEC6, UHRF2P1, YTHDF3, BEND3P3, PRR13P1, CPO, RP11-403I13.4, RSU1P3, STRIP1, RP11-100G15.12, RP11-119D9.4, RBBP4P2, CSPG4P11, HAPSTR1, UBE2L2, RP11-106M3.2,
AC004381.8, TTN, TRGV4, ENPP7P4, GPR79P, RP11-885B4.2, MRPS6P2, PRSS51, RP13-210D15.9, PKD1L3, CSPG4P13, TRGV2, DDIT4L, RP11-132M7.2, RP11-403P17.5, MAGEB17, AGAP13P, IGKJ2, RP11-231I13.2, OOSP1, GRIFIN, CTD-2547E10.6, AP005242.1, ORM1, RBMY2CP,
RBMY2DP, RP5-1173I20.1, ANKRD18CP, SFTA3, RP11-69H7.2, IGKJ1, SIGLEC22P, ACOT6, AC092835.2, ST3GAL1P1, IGKJ4, CYP4A26P, OR8T1P, OR52V1P, MYBPC1, ANKRD20A17P, CH17-478G19.2, RP11-157L3.6, RP11-403I13.9, RP11-690I21.3, BP-2171C21.2, RP11-369J21.13, MYOT, RP11-84A14.6, RP11-141C7.5,
RP11-1036E20.7, CLSTN2, AC114737.3, PDZK1P1, TMSB4XP6, CTD-2285G11.1, MT1DP, RP11-1221G12.2, HHATL, AC131097.4, OR1H1P, PPP1R2P1, ANTXRLP1, DPPA2P4, AC007389.1, AQP2, RP11-58C22.1, RNY4P13, OR5BK1P, RP11-645C24.4, RBMY2BP, TRGV5, UMOD, UOX, RPL23AP34,
RP11-23J9.6, RP11-236F9.2, TRBV27, SERTM2, PGBD4P3, PFN1P10, CLDN34, AC096579.13, RP11-193F5.4, CTC-250P20.2, RP13-228J13.10, FRG2KP, NUP210P3, BMS1P7, RNF126P1, KRT8P47, PCBP2P1, ADAM21, AC007272.3, TRGV3, C5orf67, WHR1B, SPDYE18, BMS1P21, DEFB109B,
RP11-96A1.4, AC003958.1, KRT41P, NBPF5P, TRGV1, REG3G, MED28P7, OR7E28P, SNX18P26, NUS1P2, RP11-303G3.6, CYP4F25P, RP3-511B24.5, RP11-15B24.3, AC018804.6, LDC1P, RP11-343C2.7, MYH7, OR5BT1P, AC055876.1, IFITM4P, AC010642.2, RPL23AP1, RP11-702H23.2, IGKV3OR2-268,
IGHGP, UBE2L4, KRTAP5-2, PRAC2, RP11-848G14.2, IMPA1P1, ANTXRL, OR6E1P, GCSHP3, OR6F1, FAM238A, PARP4P3, SAA4, RAB40AL, AL450992.6, AF001550.9, HCG22, AC144568.4, GS1-259H13.13, HSD3BP5, RP11-346J10.2, TSSK1B, RBMY2AP, DRC11L, RP11-392E22.5,
XXBAC-BPG32J3.20, IGKV1D-33, RP11-119F19.4, TUBA3E, OR10AB1P, AP002884.2, TSSK2, VPS11, TPBGL, MT1CP, RP1-172N19.1, CYP2G1P, CCND2P1, MAFIP, XXBAC-BPG181B23.6, RP11-402G3.5, ARHGEF25, LRRC37A15P, RPL29P23, RP11-495P10.10, SAA2-SAA4, RP11-274B21.13, CTD-2575K13.6, FGL1, CSPG4,
HSFY2, RP11-440I14.4, RP11-613H2.1, RP11-402G3.3, RP11-12A20.11, KRT37, ZP3RP, AL365273.1, VENTXP6, RP11-265D19.6, RP11-55J15.2, RPL23AP51, AC098826.5, CDRT15, IGKJ3, KRT18P7, RP11-506K19.1, CTD-2313N18.7, RP11-65N13.6, NIPA2P1, CEACAM20, RP11-403F21.4, C3orf85, UBE2Q2P11, FGF11,
RP3-465N24.5, AC073464.7, RP11-454P7.3, TRIM17, FAM25BP, GKN3P, AKR1C8, FMO2, RP11-404P21.9, CALML3, BLID, RP13-210D15.4, HMGN2P27, AC010547.9, RP11-553K23.2, OR5BA1P, HPD, RP11-508N22.9, AC027682.1, PTPRQ, RP11-474N8.9, BPIFB9P, ENPP7P3, RP11-81A22.5, SLC6A21P,
KRT8P46, RP11-73B2.6, RP11-119J18.1, SLC25A24P1, HCG27, RP11-184J23.2, LMO7DN, RP11-192N10.2, OR52H2P, RP11-748H22.1, RP11-50E11.2, TAOK1, CATSPERZ, SYT14P1, FAM90A12, CRP, FDPSP7, SPATA20P1, ENPP7P2, ACSM5, FAM187B2P, RP11-433C9.3, OR2C3, RP11-551L14.8, CTD-2007N20.1,
RP11-815J4.6, RPSAP65, PPP1R2P2, BMS1P3, NRN1L, RP11-123K3.4, VWFP1, HMGN2P35, RP11-475I24.9, NBPF7P, CLCA3P, DES, LDHAL6B, ACTG1P10, ZDHHC4P1, CAPN3, PSPC1P1, RNASE2, HMGN2P38, CTC-312O10.2, C3orf80, RP11-262H14.11, CACNA1S, DPYS, CCDC179
